# BIOCARTA_LYM_PATHWAY

Organism: Homo sapiens
Source: MSigDB 2026.2.Hs, BioCarta pathways

Adhesion and Diapedesis of Lymphocytes. Cell adhesion is a fundamental feature of multicellular organisms including their defense mechanisms. In the later case in mammals, leukocytes play central role. They bind bacteria, parasites, viruses, tumor cells etc. Furthermore, their interactions with the endothelium are of special importance. Generally, lymphocyte adhesion and passage from the bloodstream to the lymphatic system occurs in the high endothelial venules of the lymphnodes. This way the lymphocytes can communicate with each other in the lymphatic system and search for foreign compounds after their recirculation to the bloodstream, this fulfilling their role in the immune system. The reaction passes through the following steps: 1. Rolling (the flow of cells is slowed down by first making contacts to the endothelium via P-, E-, and L-selectins and their receptors); 2. Adhesion (After activation of leukocyte integrins, firm contacts are established between them and endothelium molecules of the Ig superfamily - LFA-1, Mac-1, VLA-4 etc.); 3. Flatteningof the cells and diapedesis (Adhering leukocytes crawl to an intercellular junction of the endothelium and then transmigrate to or even through the intercellular matrix. This is mediated by a homophilic interactions of PECAM and CD31.

Members (14):
CD34 CXCL8 GLYCAM1 ICAM1 ICAM2 IL1A ITGA4 ITGAL ITGB1 ITGB2 MADCAM1 PECAM1 SELL VCAM1
